Organism: Mus musculus
Source: Gene Ontology annotations
Aspect: molecular function
Evidence codes: IBA biological aspect of ancestor; IDA direct assay; IEA electronic annotation; IMP mutant phenotype; ISO sequence orthology; ISS sequence or structural similarity

Genes annotated directly (5):
- Tgfbr1: enables, ISS; IBA; ISO; IEA
- Acvr1 (activin A receptor, type 1): enables, IDA PMID:8388127; IBA
- Acvrl1 (activin A receptor, type II-like 1): enables, IBA; IEA; ISO
- Bmpr1a (bone morphogenetic protein receptor, type 1A): enables, IBA; IEA; ISO
- Bmpr1b (bone morphogenetic protein receptor, type 1B): enables, IMP PMID:11376112; IBA

Complexes and other annotated entities (1):
- TGF-beta-2-TGFR complex: enables, ISS

GO term: transforming growth factor beta receptor activity, type I
Combining with a complex of transforming growth factor beta and a type II TGF-beta receptor to initiate a change in cell activity; upon binding, acts as a downstream transducer of TGF-beta signals.
Identifier: GO:0005025
Synonyms: type I TGF-beta receptor activity; type I TGFbeta receptor activity; type I transforming growth factor beta receptor activity
Parent terms: is a transforming growth factor beta receptor activity
